GO term: pyruvate transport
Species: Drosophila melanogaster
Database: Gene Ontology annotations
Description: The directed movement of pyruvate into, out of or within a cell, or between cells, by means of some agent such as a transporter or pore.
Identifier: GO:0006848
Parent terms: is a monocarboxylic acid transport
Child terms with annotated genes: pyruvate transmembrane transport (7)
Aspect: biological process
Evidence codes: IDA direct assay; ISS sequence or structural similarity

Genes annotated directly (2):
- Indy (I'm not dead yet): involved in, IDA PMID:12186628
- Indy-2 (I'm not dead yet 2): involved in, ISS PMID:11118146

Further genes annotated to more specific terms (5):
CG32832, CG9396, CG9399, hrm, Mpc1
